right lung vascular element
Mus musculus, Alliance of Genome Resources curated wild-type expression

Identifier: EMAPA:17668
Parent terms: is a lung vascular element; part of right lung
Child terms with annotated genes: right lung lobar bronchus vascular element (1)
Aspect: anatomical structure

Genes expressed here (4):
- Acta2 (actin alpha 2, smooth muscle, aorta): (TS26, RNA in situ) PMID:11493558
- Heyl (hairy/enhancer-of-split related with YRPW motif-like): (TS21, RNA in situ) PMID:22711520
- Pecam1 (platelet/endothelial cell adhesion molecule 1): (TS26, immunohistochemistry) PMID:11493558
- Vwf (Von Willebrand factor): (TS26, immunohistochemistry) PMID:11493531
